Organism: Homo sapiens
Source: Enrichr library Elsevier Pathway Collection
Set type: genes taking part in a curated pathway
Resource: http://www.transgene.ru/disease-pathways/

Genes (35):
- IL10RB (interleukin 10 receptor subunit beta)
- TP53 (tumor protein p53)
- MAPK3 (mitogen-activated protein kinase 3)
- MAP2K1 (mitogen-activated protein kinase kinase 1)
- MMP9 (matrix metallopeptidase 9)
- KRT17 (keratin 17)
- GRB2 (growth factor receptor bound protein 2)
- S100A8 (S100 calcium binding protein A8)
- MAPK14 (mitogen-activated protein kinase 14)
- SOS1 (SOS Ras/Rac guanine nucleotide exchange factor 1)
- DSC1 (desmocollin 1)
- MAPK8 (mitogen-activated protein kinase 8)
- RAF1 (Raf-1 proto-oncogene, serine/threonine kinase)
- S100A9 (S100 calcium binding protein A9)
- JAK1 (Janus kinase 1)
- GAB1 (GRB2 associated binding protein 1)
- MAPK9 (mitogen-activated protein kinase 9)
- MTOR (mechanistic target of rapamycin kinase)
- IL22RA1 (interleukin 22 receptor subunit alpha 1)
- MAPK1 (mitogen-activated protein kinase 1)
- TYK2 (tyrosine kinase 2)
- PDPK1 (3-phosphoinositide dependent protein kinase 1)
- FOS (Fos proto-oncogene, AP-1 transcription factor subunit)
- IL22 (interleukin 22)
- AKT1 (AKT serine/threonine kinase 1)
- JUN (Jun proto-oncogene, AP-1 transcription factor subunit)
- S100A7 (S100 calcium binding protein A7)
- CEBPA (CCAAT enhancer binding protein alpha)
- KRT10 (keratin 10)
- STAT3 (signal transducer and activator of transcription 3)
- PTPN11 (protein tyrosine phosphatase non-receptor type 11)
- MMP1 (matrix metallopeptidase 1)
- MAP2K2 (mitogen-activated protein kinase kinase 2)
- MMP12 (matrix metallopeptidase 12)
- FLG (filaggrin)

Gene list: IL22 Induces Keratinocyte Proliferation in Psoriasis
